Organism: Homo sapiens
Source: Enrichr library Virus-Host PPI P-HIPSTer 2020
Set type: human proteins that interact, or are predicted to interact, with a virus or viral protein
Resource: http://phipster.org/

Genes (29):
APP ATM BAG3 BRCA1 CTNNB1 ELAVL1 FN1 GRB2 NPM1 PRPF40A SFN SQSTM1 SRC STAT1 STAT3 TAP2 TCERG1 TERF1 TERF2 TK1 TP53 VCAM1 VCP YWHAB YWHAE
YWHAG YWHAH YWHAQ YWHAZ

Gene list: Human papillomavirus type 103 E1
